# evl

Organism: Homo sapiens
Source: Harmonizome dataset GeneRIF Biological Term Annotations
Set type: biological term
Association: gene-biological term associations from literature-supported statements describing functions of genes
Measurement: association by literature curation

Outermost monolayer of cells surrounding the embryo that become very flattened in the blastula and give rise to the periderm. Sometimes used synonymously with periderm. (Experimental Factor Ontology, EFO_0003425)

Genes (7):
- ENAH (ENAH actin regulator)
- EVL (Enah/Vasp-like)
- FYB1 (FYN binding protein 1)
- RAD51 (RAD51 recombinase)
- RAD51B (RAD51 paralog B)
- SPTA1 (spectrin alpha, erythrocytic 1)
- VASP (vasodilator stimulated phosphoprotein)
